Organism: Salmonella enterica Typhimurium LT2
Source: iModulonDB, dataset core
Method: independent component analysis of an RNA expression compendium
Expression variance explained: 0.51%

Member genes:
- yaeE (STM0246): putative ABC superfamily (membrane) transport protein [Inorganic ion transport and metabolism]
- abc (STM0247): putative ABC superfamily (atp_bind) transport system [Inorganic ion transport and metabolism]
- ybdH (STM0602): putative glycerol dehydrogenase [Energy production and conversion]
- ybdL (STM0603): putative aminotransferase [Amino acid transport and metabolism]
- metK (STM3090): methionine adenosyltransferase 1 [Coenzyme transport and metabolism]
- metR (STM3964): regulator for metE and metH [Transcription]
- metE (STM3965): 5-methyltetrahydropteroyltriglutamate-homocysteine S-methyltransferase [Amino acid transport and metabolism]
- metB (STM4100): cystathionine gamma-synthase [Amino acid transport and metabolism]
- metL (STM4101): aspartokinase II [Amino acid transport and metabolism]
- metF (STM4105): 5,10-methylenetetrahydrofolate reductase [Amino acid transport and metabolism]
- metA (STM4182): homoserine transsuccinylase [Amino acid transport and metabolism]

iModulon: metJ iModulon
Regulator: metJ
Category: Uncharacterized
Overlap with the known regulon: precision 60%, recall 82%
